Organism: Homo sapiens
Source: Harmonizome
Protein domains predicted for gene products based on sequence similarity to known domain signatures

## Prenyltransferase/squalene oxidase
Genes: CHURC1-FNTB, LSS, PGGT1B, RABGGTB

## Alpha-internexin
Genes: INA

## Inhibin, beta C subunit
Genes: INHBC, INHBE

## Dicer dimerisation domain
Genes: DICER1

## Anaphase-promoting complex subunit 1
Genes: ANAPC1

## Heat shock protein Hsp90 family
Genes: HSP90AA1, HSP90AB1, HSP90B1, TRAP1

## ECSIT, C-terminal domain
Genes: ECSIT

## DNA-directed DNA polymerase, family B, multifunctional domain
Genes: POLA1, POLD1, POLE, REV3L

## Uncharacterised protein family TMEM39
Genes: TMEM39A, TMEM39B

## GTP-binding protein LepA, C-terminal
Genes: GUF1

## Adaptin ear-binding coat-associated protein 1 NECAP-1
Genes: NECAP1, NECAP2

## TPMT family
Genes: TPMT

## Orotidine 5'-phosphate decarboxylase domain
Genes: UMPS

## Nucleolar GTP-binding protein 1
Genes: GTPBP4

## ATPase, F1/V1/A1 complex, alpha/beta subunit, C-terminal
Genes: ATP5F1A, ATP5F1B, ATP6V1A, ATP6V1B1, ATP6V1B2

## Serine-threonine protein kinase 19
Genes: WHR1

## Peroxisome membrane anchor protein Pex14p, N-terminal
Genes: PEX14

## Beta-catenin-like protein 1, N-terminal
Genes: CTNNBL1

## 2-oxoacid dehydrogenase acyltransferase, catalytic domain
Genes: DBT, DLAT, DLST, PDHX

## Growth differentiation factor-9
Genes: GDF9

## Heterogeneous nuclear ribonucleoprotein M, PY nuclear localisation signal
Genes: HNRNPM

## Microspherule protein, N-terminal domain
Genes: MCRS1

## FGFR1 oncogene partner (FOP), N-terminal dimerisation domain
Genes: CEP43, CEP20

## Microtubule associated protein 1
Genes: MAP1A, MAP1B, MAP1S

## Molybdopterin synthase/thiamin biosynthesis sulphur carrier, beta-grasp
Genes: MOCS2, URM1

## Centrosome-associated protein CEP250
Genes: CEP250

## Transcription factor SRY
Genes: SRY

## Monocyte differentiation antigen CD14
Genes: CD14

## Islet cell autoantigen 1-like protein
Genes: ICA1L

## Xin actin-binding repeat-containing protein 1/2
Genes: XIRP1, XIRP2


Collection: InterPro Predicted Protein Domain Annotations
